Gene list: Fetal Development-L1-Antigen Presenting Cells
Species: Homo sapiens
Database: Enrichr library Azimuth 2023
Set type: marker genes of a cell type
Resource: https://azimuth.hubmapconsortium.org/

Genes (9):
BIRC3, CCL19, CD74, CIITA, CLNK, HLA-DPB1, HLA-DRA, HLA-DRB1, WDFY4
